Organism: Homo sapiens
Source: Rat Genome Database disease ontology annotations
Evidence codes: IAGP association of genotype and phenotype

Genes annotated directly (1):
- GAA (alpha glucosidase): IAGP from ClinVar; IAGP from ClinVar PMID:10737124; IAGP from ClinVar PMID:11949932; 14 more

Disease: Cardiac Form of Generalized Glycogenosis
Identifier: DOID:9001828
Synonyms: cardiomegalia glycogenica diffusa; generalized glycogenosis, cardiac form
Parent terms: is a glycogen storage disease II
